ADP-ribosylserine-[protein] hydrolase activity
Danio rerio, Gene Ontology annotations

Catalysis of the reaction: O-(ADP-D-ribosyl)-L-seryl-[protein] + H2O = ADP-D-ribose + L-seryl-[protein].

Identifier: GO:0140292
Synonyms: ADP-ribosylserine hydrolase activity
Parent terms: is a hydrolase activity, hydrolyzing N-glycosyl compounds; is a catalytic activity, acting on a protein
Aspect: molecular function
Evidence codes: IBA biological aspect of ancestor; IEA electronic annotation; ISS sequence or structural similarity

Genes annotated directly (1):
- adprs (ADP-ribosylserine hydrolase): enables, ISS; IBA; IEA
